Curated Gene Ontology annotations of one organism
Evidence codes: ISS sequence or structural similarity

D-alanine:2-oxoglutarate transaminase activity (molecular function, GO:0047810)
- dat (D-alanine aminotransferase): enables, ISS

pyridoxal phosphate binding (molecular function, GO:0030170)
- dat: enables, ISS

D-amino acid catabolic process (biological process, GO:0019478)
- dat: involved in, ISS

obsolete D-amino acid biosynthetic process (biological process, GO:0046437)
- dat: involved in, ISS

Organism: Staphylococcus haemolyticus
